Gene list: protein targeting to peroxisome
Species: Homo sapiens
Database: Harmonizome dataset GO Biological Process Annotations 2025
Description: The process of directing proteins towards the peroxisome, usually using signals contained within the protein. (Gene Ontology, GO_0006625)
Link: http://amigo.geneontology.org/amigo/term/GO:0006625
Set type: biological process
Association: gene-biological process associations from curated gene annotations
Measurement: association by literature curation

Genes (9):
KRTAP11-1 LONP2 PEX12 PEX16 PEX19 PEX5 PEX6 ZFAND6 ZNF260
